Phenotype: chemical compound accumulation: decreased (copper(2+))
Species: Saccharomyces cerevisiae S288C
Database: Saccharomyces Genome Database phenotype annotations
Parent terms: is a chemical compound accumulation: decreased

Genes whose perturbation gives this phenotype (4):
- PIC2 (Cu/Pi carrier): null, classical genetics, reduced mitochondrial copper accumulation PMID:23846699
- HIP1 (histidine permease): null, classical genetics PMID:9790586
- PHO84 (phosphate transporter PHO84): null, classical genetics, YPD supplemented with CuSO4 (2 mM) PMID:12923174
- COA4 (Coa4p): null, classical genetics PMID:35666203
